Organism: Bos taurus
Source: Gene Ontology annotations
Aspect: molecular function
Evidence codes: IEA electronic annotation; ISS sequence or structural similarity

Genes annotated directly (1):
- THAP4 (THAP domain containing 4): enables, ISS; IEA

GO term: peroxynitrite isomerase activity
Catalysis of the reaction: peroxynitrite = nitrate.
Identifier: GO:0062213
Parent terms: is a isomerase activity
